S100P (Homo sapiens): relations recorded in curated interaction databases

S100P interacts with AARSD1 (BioGRID) [PMID 33961781]; ADGRB2 (BioGRID) [PMID 33961781]; ADGRB3 (BioGRID) [PMID 33961781]; AGER (IntAct/BioGRID/HPRD) [PMID 14617629, 16061848]; AGPAT1 (BioGRID) [PMID 33961781]; AGR2 (BioGRID) [PMID 30575818, 31436131]; AMBRA1 (BioGRID) [PMID 33961781]; APEX2 (BioGRID) [PMID 33961781]; ARC (IntAct/BioGRID) [PMID 32296183]; ARHGAP21 (BioGRID) [PMID 33961781]; ARMC9 (BioGRID) [PMID 33961781]; ARSK (BioGRID) [PMID 33961781]; ASRGL1 (BioGRID) [PMID 35831314]; ATP6AP2 (BioGRID) [PMID 33961781]; ATXN1 (BioGRID) [PMID 33961781]; ATXN1L (BioGRID) [PMID 33961781]; AZI2 (BioGRID) [PMID 33961781]; BAG1 (BioGRID) [PMID 34428256]; BAG3 (BioGRID) [PMID 23824909]; BCOR (BioGRID) [PMID 33961781]; BEX1 (BioGRID) [PMID 33961781]; BEX2 (BioGRID) [PMID 33961781]; BEX3 (BioGRID) [PMID 33961781]; BEX5 (BioGRID) [PMID 33961781]; BIRC5 (BioGRID) [PMID 33961781].
S100P interacts with BOD1 (BioGRID) [PMID 33961781]; BORA (BioGRID) [PMID 33961781]; BRAF (BioGRID) [PMID 33961781]; BRD4 (BioGRID) [PMID 32416067]; BRD8 (BioGRID) [PMID 33961781]; C1orf198 (BioGRID) [PMID 33961781]; C8orf34 (BioGRID) [PMID 33961781]; CACYBP (IntAct/HPRD) [PMID 12042313, 31837246]; CAPZA1 (IntAct) [PMID 31837246]; CCDC103 (IntAct/BioGRID) [PMID 28514442, 33961781]; CCDC14 (BioGRID) [PMID 33961781]; CCDC88A (BioGRID) [PMID 33961781]; CCNC (BioGRID) [PMID 33961781]; CCR1 (BioGRID) [PMID 33961781]; CDCA8 (BioGRID) [PMID 33961781]; CDH1 (BioGRID) [PMID 25468996]; CDK17 (BioGRID) [PMID 33961781]; CDK5RAP3 (BioGRID) [PMID 33961781]; CEP170B (BioGRID) [PMID 33961781]; CEP192 (BioGRID) [PMID 33961781]; CEP20 (IntAct) [PMID 31837246]; CEP43 (IntAct) [PMID 31837246]; CFAP410 (BioGRID) [PMID 33961781]; CIC (BioGRID) [PMID 33961781]; CLCF1 (BioGRID) [PMID 34933172].
S100P interacts with CNTF (BioGRID) [PMID 34933172]; CRTC3 (BioGRID) [PMID 33961781]; CSF2 (BioGRID) [PMID 36233301]; CSF3 (BioGRID) [PMID 36233301]; CTF1 (BioGRID) [PMID 34933172]; CUL2 (BioGRID) [PMID 33961781]; CWF19L2 (BioGRID) [PMID 33961781]; DBF4 (BioGRID) [PMID 33961781]; DENND4A (BioGRID) [PMID 33961781]; DOCK7 (BioGRID) [PMID 33961781]; DPF2 (BioGRID) [PMID 33961781]; DSN1 (BioGRID) [PMID 33961781]; EBI3 (BioGRID) [PMID 36233301]; EEF1A2 (BioGRID) [PMID 33961781]; EIF2AK4 (BioGRID) [PMID 33961781]; EME1 (BioGRID) [PMID 33961781]; ENKD1 (BioGRID) [PMID 33961781]; EP300 (BioGRID) [PMID 33961781]; EPO (BioGRID) [PMID 35053268]; ERCC3 (BioGRID) [PMID 33961781]; ESR2 (BioGRID) [PMID 29509190]; ESS2 (BioGRID) [PMID 33961781]; EZR (BioGRID/HPRD) [PMID 12808036]; FAAP20 (BioGRID) [PMID 33961781]; FAM133B (BioGRID) [PMID 33961781].
S100P interacts with FAM161A (BioGRID) [PMID 33961781]; FAM216A (BioGRID) [PMID 33961781]; FAM83D (BioGRID) [PMID 33961781]; FBXO9 (BioGRID) [PMID 33961781]; FEM1B (BioGRID) [PMID 33961781]; FSIP1 (BioGRID) [PMID 33961781]; GABPA (BioGRID) [PMID 33961781]; GATC (BioGRID) [PMID 33961781]; GH1 (BioGRID) [PMID 36233301]; GH2 (BioGRID) [PMID 36233301]; GMNN (BioGRID) [PMID 33961781]; GNG8 (BioGRID) [PMID 33961781]; GNL3L (BioGRID) [PMID 33961781]; GOT1 (BioGRID) [PMID 33961781]; GTF2A2 (BioGRID) [PMID 33961781]; HAUS1 (BioGRID) [PMID 33961781]; HAUS2 (BioGRID) [PMID 33961781]; HAUS3 (BioGRID) [PMID 33961781]; HAUS4 (BioGRID) [PMID 33961781]; HAUS6 (BioGRID) [PMID 33961781]; HAUS8 (BioGRID) [PMID 33961781]; HELLS (BioGRID) [PMID 33961781]; HEY1 (BioGRID) [PMID 33961781]; HMBOX1 (BioGRID) [PMID 33961781]; HNRNPM (BioGRID) [PMID 33961781].
S100P interacts with HOXA10 (BioGRID) [PMID 33961781]; HOXA11 (BioGRID) [PMID 33961781]; HOXA3 (BioGRID) [PMID 33961781]; HOXA5 (BioGRID) [PMID 33961781]; HOXA9 (BioGRID) [PMID 33961781]; HOXB6 (BioGRID) [PMID 33961781]; HOXB9 (BioGRID) [PMID 33961781]; HOXC10 (BioGRID) [PMID 33961781]; HOXC11 (BioGRID) [PMID 33961781]; HOXC6 (BioGRID) [PMID 33961781]; HOXC9 (BioGRID) [PMID 33961781]; HOXD11 (BioGRID) [PMID 33961781]; HTRA4 (IntAct/BioGRID) [PMID 31470122]; HTT (IntAct) [PMID 32814053]; IFNB1 (BioGRID) [PMID 31821828]; IFNW1 (BioGRID) [PMID 36233301]; IGBP1 (BioGRID) [PMID 22939629]; IL10 (BioGRID) [PMID 36233301]; IL11 (IntAct/BioGRID) [PMID 26551460, 26726132, 34933172]; IL12A (BioGRID) [PMID 36233301]; IL13 (BioGRID) [PMID 36233301]; IL15 (BioGRID) [PMID 36233301]; IL20 (BioGRID) [PMID 36233301]; IL21 (BioGRID) [PMID 36233301]; IL22 (BioGRID) [PMID 36233301].
S100P interacts with IL24 (BioGRID) [PMID 36233301]; IL26 (BioGRID) [PMID 36233301]; IL27 (BioGRID) [PMID 36233301]; IL3 (BioGRID) [PMID 36233301]; IL31 (BioGRID) [PMID 36233301]; IL5 (BioGRID) [PMID 36233301]; IL9 (BioGRID) [PMID 36233301]; INA (BioGRID) [PMID 33961781]; INCENP (BioGRID) [PMID 33961781]; INO80E (BioGRID) [PMID 33961781]; INTS6 (BioGRID) [PMID 33961781]; INTS6L (BioGRID) [PMID 33961781]; IQCB1 (BioGRID) [PMID 33961781]; IQGAP1 (BioGRID) [PMID 33961781]; KAT2A (BioGRID) [PMID 33961781]; KCTD1 (BioGRID) [PMID 33961781]; KCTD15 (BioGRID) [PMID 33961781]; KIAA1549 (BioGRID) [PMID 33961781]; KIF16B (BioGRID) [PMID 33961781]; KIF18A (BioGRID) [PMID 33961781]; KIF1C (BioGRID) [PMID 33961781]; KLC2 (BioGRID) [PMID 33961781]; KLC3 (BioGRID) [PMID 33961781]; KLC4 (BioGRID) [PMID 33961781]; KLK10 (BioGRID) [PMID 33961781].
S100P interacts with KNL1 (BioGRID) [PMID 33961781]; KRAS (BioGRID) [PMID 27684187]; LARP4 (BioGRID) [PMID 33961781]; LEP (BioGRID) [PMID 36233301]; LMO7 (BioGRID) [PMID 33961781]; LRCH2 (BioGRID) [PMID 33961781]; LRCH3 (BioGRID) [PMID 33961781]; LRRC10 (BioGRID) [PMID 33961781]; LRRC45 (BioGRID) [PMID 22939629]; LYRM4 (BioGRID) [PMID 33961781]; MAP3K6 (BioGRID) [PMID 33961781]; MAPKAPK2 (IntAct) [PMID 31837246]; MATR3 (BioGRID) [PMID 33961781]; MBD4 (BioGRID) [PMID 33961781]; MBIP (BioGRID) [PMID 33961781]; MDM1 (BioGRID) [PMID 33961781]; MIS12 (BioGRID) [PMID 33961781]; MKNK1 (IntAct) [PMID 31837246]; MOGS (BioGRID) [PMID 33961781]; MOK (IntAct) [PMID 17587138]; MRFAP1 (BioGRID) [PMID 33961781]; MRPL52 (BioGRID) [PMID 33961781]; MRPL53 (BioGRID) [PMID 33961781]; MTFR1 (BioGRID) [PMID 33961781]; MTFR1L (BioGRID) [PMID 33961781].
S100P interacts with MTMR4 (BioGRID) [PMID 33961781]; MYH9 (IntAct) [PMID 15171681, 31837246]; NEFL (IntAct/BioGRID) [PMID 32814053, 33961781]; NEFM (BioGRID) [PMID 33961781]; NEK1 (BioGRID) [PMID 33961781]; NOSIP (BioGRID) [PMID 33961781]; NRIP1 (BioGRID) [PMID 33961781]; NSL1 (BioGRID) [PMID 33961781]; NUSAP1 (IntAct/BioGRID) [PMID 26186194, 28514442]; ODF2L (BioGRID) [PMID 33961781]; OR2A4 (BioGRID) [PMID 33961781]; OSM (BioGRID) [PMID 34933172]; PCIF1 (BioGRID) [PMID 33961781]; PHF5A (BioGRID) [PMID 33961781]; PINX1 (BioGRID) [PMID 33961781]; PLCD3 (BioGRID) [PMID 33961781]; PLEKHG3 (BioGRID) [PMID 33961781]; PLPBP (BioGRID) [PMID 35831314]; PMF1 (BioGRID) [PMID 33961781]; PNPLA8 (BioGRID) [PMID 33961781]; POGK (BioGRID) [PMID 33961781]; POLR3G (BioGRID) [PMID 33961781]; PPM1E (BioGRID) [PMID 33961781]; PPM1G (BioGRID) [PMID 22939629]; PRL (BioGRID) [PMID 36233301].
S100P interacts with PRORP (BioGRID) [PMID 33961781]; PROX1 (BioGRID) [PMID 33961781]; PSMD4 (BioGRID) [PMID 22939629]; PTDSS1 (BioGRID) [PMID 33961781]; PTGES3L-AARSD1 (BioGRID) [PMID 33961781]; PUS7 (BioGRID) [PMID 33961781]; PXDN (BioGRID) [PMID 33961781]; RAB11FIP1 (BioGRID) [PMID 33961781]; RAB11FIP2 (BioGRID) [PMID 33961781]; RAB11FIP3 (BioGRID) [PMID 33961781]; RABGEF1 (BioGRID) [PMID 33961781]; RAF1 (BioGRID) [PMID 36244648]; RAI1 (BioGRID) [PMID 33961781]; RALY (BioGRID) [PMID 33961781]; RHBDD1 (BioGRID) [PMID 33961781]; RHBDF2 (BioGRID) [PMID 33961781]; RIPPLY3 (BioGRID) [PMID 33961781]; RMDN1 (BioGRID) [PMID 33961781]; RNF187 (BioGRID) [PMID 33961781]; RNF20 (BioGRID) [PMID 33961781]; RNF40 (BioGRID) [PMID 33961781]; RPS17 (BioGRID) [PMID 33961781]; RPS6KA1 (IntAct) [PMID 31837246]; RRP7A (BioGRID) [PMID 33961781]; S100A1 (IntAct/BioGRID/HPRD) [PMID 15171681, 16189514, 25416956, 27107012, 32296183].
S100P interacts with S100A2 (HPRD) [PMID 15171681]; S100A4 (HPRD) [PMID 15171681]; S100B (IntAct/BioGRID) [PMID 25416956, 26496610, 32296183]; S100Z (IntAct/BioGRID/HPRD) [PMID 11747429, 32296183]; SAMD1 (BioGRID) [PMID 33961781]; SESTD1 (BioGRID) [PMID 33961781]; SH2D3A (BioGRID) [PMID 33961781]; SHPRH (BioGRID) [PMID 33961781]; SIK2 (BioGRID) [PMID 33961781]; SLC8A1 (IntAct) [PMID 31837246]; SNAPC1 (BioGRID) [PMID 33961781]; SNAPC3 (BioGRID) [PMID 33961781]; SNAPC4 (BioGRID) [PMID 33961781]; SNAPIN (BioGRID) [PMID 33961781]; SNRNP48 (BioGRID) [PMID 33961781]; SNRPF (BioGRID) [PMID 22939629]; SPATS2 (BioGRID) [PMID 33961781]; SPC24 (BioGRID) [PMID 33961781]; SPC25 (BioGRID) [PMID 33961781]; SRGAP2 (BioGRID) [PMID 33961781]; STK24 (BioGRID) [PMID 33961781]; STK26 (BioGRID) [PMID 33961781]; STUB1 (BioGRID) [PMID 23344957]; SUGT1 (BioGRID/HPRD) [PMID 12746458, 22939629]; SUPT6H (BioGRID) [PMID 33961781].
S100P interacts with TBC1D22B (IntAct/BioGRID) [PMID 28514442, 33961781]; TBK1 (BioGRID) [PMID 33961781]; TCEAL8 (BioGRID) [PMID 33961781]; TCHP (BioGRID) [PMID 33961781]; TEAD3 (BioGRID) [PMID 33961781]; TEFM (BioGRID) [PMID 33961781]; TERF2IP (IntAct/BioGRID) [PMID 21044950]; TET1 (BioGRID) [PMID 33961781]; TFIP11 (IntAct/BioGRID) [PMID 25416956]; TGFBI (IntAct/BioGRID) [PMID 32296183]; THAP10 (BioGRID) [PMID 33961781]; THPO (BioGRID) [PMID 36233301]; TIMP2 (BioGRID) [PMID 35831314]; TIPIN (BioGRID) [PMID 33961781]; TP53 (IntAct) [PMID 31837246]; TRAF6 (BioGRID) [PMID 33961781]; TRPM4 (IntAct) [PMID 31837246]; TXNDC8 (BioGRID) [PMID 33961781]; UBL4A (IntAct/BioGRID) [PMID 32296183]; UFL1 (BioGRID) [PMID 33961781]; UHRF1 (BioGRID) [PMID 33961781]; UQCC2 (BioGRID) [PMID 33961781]; UTRN (BioGRID) [PMID 33961781]; VPS72 (BioGRID) [PMID 33961781]; WAC (BioGRID) [PMID 33961781].
S100P interacts with WDR33 (BioGRID) [PMID 33961781]; WFS1 (IntAct) [PMID 32814053]; WNK1 (BioGRID) [PMID 33961781]; WNK2 (BioGRID) [PMID 33961781]; WNK3 (BioGRID) [PMID 33961781]; XRCC4 (BioGRID) [PMID 33961781]; YAP1 (BioGRID) [PMID 27684187]; ZIC1 (IntAct/BioGRID) [PMID 28514442, 33961781]; ZMYND8 (BioGRID) [PMID 33961781]; ZNF282 (BioGRID) [PMID 33961781]; ZNF550 (BioGRID) [PMID 33961781]; ZNHIT2 (BioGRID) [PMID 33961781]; ZNHIT6 (BioGRID) [PMID 33961781]; ZRANB1 (BioGRID) [PMID 35944360]; ZWINT (BioGRID) [PMID 33961781].